ATP transport
Xenopus tropicalis, Gene Ontology annotations

The directed movement of ATP, adenosine triphosphate, into, out of or within a cell, or between cells, by means of some agent such as a transporter or pore.

Identifier: GO:0015867
Parent terms: is a purine ribonucleotide transport; is a adenine nucleotide transport
Child terms with annotated genes: ATP export (7); mitochondrial ATP transmembrane transport (3)
Aspect: biological process
Evidence codes: IBA biological aspect of ancestor; ISS sequence or structural similarity

Genes annotated directly (1):
- slc25a42 (solute carrier family 25 member 42): acts upstream of or within, ISS

Genes annotated directly: involved in, IBA (4):
slc17a9 slc25a23 slc25a24 slc25a25

Further genes annotated to more specific terms (8):
- calhm2 (calcium homeostasis modulator 2)
- calhm5 (calcium homeostasis modulator family member 5)
- calhm1 (calcium homeostasis modulator 1)
- calhm4 (calcium homeostasis modulator family member 4)
- calhm6 (calcium homeostasis modulator family member 6)
- slc25a4 (solute carrier family 25 member 4)
- calhm3 (calcium homeostasis modulator 3)
- slc25a5 (solute carrier family 25 member 5)
